Relations of Homo sapiens FXR1 in MSigDB transcription factor motif sets, through Pathway Commons

FXR1 has its expression controlled by FOXO4; MAX; MEF2A; MEIS1; MYC; POU1F1; REPIN1; SMAD3.